cell adhesion involved in single-species biofilm formation in or on host organism
Candida tropicalis MYA-3404, Gene Ontology annotations

The attachment of a cell to either a host cell or a microbial cell of the same species, or to an underlying host substrate, such as the extracellular matrix, via cell adhesion molecules, occurring during the formation of a biofilm in or on a host species.

Identifier: GO:0043707
Parent terms: is a cell adhesion involved in single-species biofilm formation; part of single-species biofilm formation in or on host organism
Aspect: biological process
Evidence codes: IEA electronic annotation

Genes annotated directly (1):
- CTRG_00478 (uncharacterized protein): acts upstream of or within, IEA
